Organism: Xenopus tropicalis
Source: Gene Ontology annotations
Aspect: biological process
Evidence codes: IBA biological aspect of ancestor; IEA electronic annotation

Genes annotated directly (4):
- adra1b (adrenoceptor alpha 1B): acts upstream of or within, IEA
- tnni3k (TNNI3 interacting kinase): involved in, IBA
- rnf207 (ring finger protein 207): involved in, IBA
- adra1a (adrenoceptor alpha 1A): acts upstream of or within, IEA

Further genes annotated to more specific terms (4):
atp2a2, casq2, fkbp1a, fkbp1b

GO term: regulation of cardiac muscle contraction
Any process that modulates the frequency, rate or extent of cardiac muscle contraction.
Identifier: GO:0055117
Parent terms: is a regulation of striated muscle contraction; is a regulation of heart contraction
Regulates: regulates cardiac muscle contraction
Child terms with annotated genes: regulation of cardiac muscle contraction by calcium ion signaling (4)
